Set: mesenchymal cell differentiation involved in renal system development
Species: Homo sapiens
Database: Harmonizome dataset GO Biological Process Annotations
Description: The process in which relatively unspecialized cells acquire specialized structural and/or functional features that characterize the mesenchymal cells of the renal system as it progresses from its formation to the mature state. (Gene Ontology, GO_2001012)
Link: http://amigo.geneontology.org/amigo/term/GO:2001012
Set type: biological process
Association: gene-biological process associations from curated gene annotations
Measurement: association by literature curation

Genes (8):
AMER1, BMP4, OSR1, PAX2, SIX2, STAT1, TCF21, WNT4
